increased transcription from STREP promoter
Schizosaccharomyces pombe, PomBase single-locus phenotype annotations

A cellular process phenotype observed in the vegetative growth phase of the life cycle in which transcription from a promoter that contains one or more STREP motifs occurs to a greater extent than normal.

Identifier: FYPO:0007612
Synonyms: decreased transcription from STREP promoter during vegetative growth; reduced transcription from STREP promoter
Parent terms: is a increased transcription during vegetative growth
Child terms with annotated genes: increased transcription from STREP promoter during cellular response to nitric oxide (2)

Genes whose perturbation gives this phenotype (12):
- coa5 (cytochrome c oxidase assembly protein Coa5): coa5delta (deletion, reporter gene assay) PMID:33400299
- cox19 (Cu chaperone): cox19delta (deletion, reporter gene assay) PMID:33400299
- cox4 (cytochrome c oxidase subunit IV): cox4delta (deletion, reporter gene assay) PMID:33400299
- cox6 (cytochrome c oxidase subunit VI): cox6delta (deletion, reporter gene assay) PMID:33400299
- cox8 (cytochrome c oxidase subunit VIII): cox8delta (deletion, reporter gene assay) PMID:33400299
- cyc3 (cytochrome c heme lyase): cyc3delta (deletion, reporter gene assay) PMID:33400299
- pka1 (cAMP-dependent protein kinase catalytic subunit Pka1): pka1delta (deletion, reporter gene assay) PMID:33400299
- qcr2 (ubiquinol-cytochrome-c reductase complex core protein Qcr2): qcr2delta (deletion, reporter gene assay) PMID:33400299
- qcr6 (ubiquinol-cytochrome-c reductase complex subunit 8): qcr6delta (deletion, reporter gene assay) PMID:33400299
- qcr9 (ubiquinol--cytochrome-c reductase subunit 9): qcr9delta (deletion, reporter gene assay) PMID:33400299
- rip1 (ubiquinol--cytochrome-c reductase catalytic subunit Rip1): rip1delta (deletion, reporter gene assay) PMID:33400299
- sco1 (copper chaperone Sco1): sco1delta (deletion, reporter gene assay) PMID:33400299

Further genes annotated to more specific terms (2):
yhb1, fmd2
